# Zfp512b (zinc finger protein 512B)

Organism: Mus musculus
Source: DoRothEA, low-confidence levels D and E
Confidence scale: A (highest, curated) to E (lowest, predicted from motifs or co-expression)

Confidence E, positive mode of regulation (548):
2310061I04Rik, 9430015G10Rik, Aamp, Abca2, Abcb9, Abcd1, Acad9, Acap3, Adam11, Adgrl1, Ahdc1, Aida, Akt2, Alkbh6, Anapc1, Anapc2, Ankrd11, Ankrd52, Anks6, Anxa9, Ap3d1, Ap5s1, Ap5z1, Apc2, Apeh,
Apom, Arel1, Arfgap2, Arhgap1, Arhgap33, Arhgap39, Arhgef11, Arhgef18, Armcx4, Asb1, Aspdh, Atat1, Atf6b, Atg2a, Atp6v1d, Atxn7l3, Bahcc1, Bap1, Bbs5, BC017158, Bean1, Brat1, Brd1, Brd9, Brf1,
Btbd9, Cacna1c, Cacna1d, Cad, Camk2g, Cbx6, Cc2d1a, Ccar2, Ccdc106, Ccdc120, Ccdc142, Ccdc188, Ccdc57, Ccdc85c, Ccer2, Cdan1, Cdc42bpg, Cdk20, Cdk9, Celsr2, Celsr3, Cep170b, Ces2a, Ces2b, Ces2c,
Ces2e, Ces2f, Ces2g, Cfap410, Chd3, Chd8, Cherp, Chmp6, Ciao1, Cic, Cirbp, Clcn2, Clcn7, Cluh, Cmpk1, Cmtr1, Cnp, Cops2, Coq4, Coq6, Coq8b, Cript, Crtc1, Cttn, Cuedc1,
Cul7, Cul9, Cyp2a12, Cyp2a22, Dagla, Dbnl, Dcaf15, Dcaf5, Dchs1, Ddr1, Ddx54, Depdc5, Dgcr2, Dgcr8, Dgkq, Dhdds, Dhx30, Dhx38, Dhx57, Diaph2, Dido1, Dipk1b, Dis3l2, Dmwd, Dnaaf5,
Dnajc1, Dnmt1, Dnmt3a, Dnpep, Dop1a, Dph1, Drc4, Drg2, Dus1l, Dus3l, Dvl2, Dvl3, Edc4, Ehmt2, Elac2, Emc10, Eme2, Eml3, Endov, Ephb4, Eprs1, Erbb2, Ercc3, Ermap, Evi5l,
Exo5, Exoc3, Exoc7, Faah, Faap100, Fam120c, Fam186b, Fam219b, Fbrs, Fbxl18, Fbxl19, Fbxo41, Fbxw9, Fgd1, Fiz1, Fkrp, Frs3, Fscn2, Fus, Fzr1, Gatd1, Gcn1, Get4, Ghrl, Gigyf1,
Gipc1, Gli3, Gp1ba, Gpaa1, Gpr173, Gprasp1, Gps1, Grin2c, Grin3a, Grm2, Gtf2e2, Gtf3c1, Gtf3c2, Gtpbp3, H1f7, Hacl2, Haus7, Hcfc1, Hdac3, Hectd3, Hexim1, Hgsnat, Hif1an, Hmgxb3, Hps4,
Htt, Hyi, Idh3g, Ift122, Ift27, Ilf3, Inca1, Inha, Ints1, Ipo9, Itgb7, Ivd, Jakmip3, Katnb1, Kcnc3, Kdelr2, Kdg4, Kdm1a, Kdm2a, Kdm2b, Kdm4a, Kif22, Kifc2, Klhl22, Kmt2b,
Kmt2d, L3mbtl1, L3mbtl2, Ldb1, Leng8, Leprotl1, Llgl1, Lmf1, Lrch4, Lrrc41, Lrrc47, Lrrc56, Lss, Ltb4r2, LTO1, Ly6g5b, Maged1, Man1b1, Man2a2, Map2k7, Mapkbp1, Marchf9, Masp2, Mau2, Mbd6,
Mc1r, Mcm3ap, Mcrs1, Mdc1, Med21, Med22, Med24, Megf8, Men1, Mgrn1, Mlst8, Mogs, Mppe1, Mroh8, Mrpl2, Msh5, Mst1, Mta1, Mthfr, Mtmr1, Mtmr4, Mtx1, Mybbp1a, Myo18a, Myo19,
Naa40, Nbeal2, Ndor1, Ndufa11, Nek8, Nelfcd, Neurl4, Nicn1, Nipsnap1, Nit2, Nlgn2, Nlrx1, Nol6, Nol9, Nop9, Noxa1, Npepl1, Nrde2, Nrsn2, Nudt22, Nup214, Nynrin, Obsl1, Ogfod2, Ogfod3,
Ogg1, Orai2, Oxa1l, Oxld1, P4htm, Pacs1, Pak4, Pald1, Paqr7, Patz1, Pbx2, Pcif1, Pcnx3, Pdcd10, Pdcd6, Pde6b, Pelp1, Pex10, Pfas, Pgap3, Phf12, Pi4kb, Pias3, Pidd1, Pierce1,
Pigg, Pigo, Pigq, Plec, Plekhg5, Plxnb1, Plxnb2, Pmf1, Pmpca, Polr3a, Pom121, Pomt1, Porcn, Pou2f2, Ppil2, Ppp1r26, Ppp2r3c, Ppp6r2, Prdm11, Prkrip1, Prmt7, Prpf31, Prpf40b, Prr12, Prr22,
Prrc2a, Prrt3, Psen2, Pskh1, Ptcd1, Ptges2, Ptk7, Ptpn23, Ptprs, Qrich1, Rab6a, Rabl6, Rai1, Ranbp3, Repin1, Rere, Rhbdd3, Rhno1, Rhof, Ric8a, Rnf112, Rnf123, Rnf224, Rnf31, Rptor,
Rpusd1, Rreb1, Rsph4a, Rtel1, Rxrb, Samd10, Sapcd1, Sarm1, Sars2, Sbf1, Scaf1, Scamp4, Scap, Sec24c, Sema4g, Setd1b, Setd6, Sgsh, Sgsm2, Sh2b1, Shcbp1, Sin3b, Sirt3, Siva1, Slc23a2,
Slc26a1, Slc26a10, Slc34a3, Slc35h1, Slc66a1, Slc9a1, Slc9a5, Slc9a8, Smarcc2, Smarcd1, Smarcd3, Smim10l2a, Smpd4, Smyd5, Snapc4, Snrnp200, Snx29, Snx3, Snx8, Sox12, Speg, Spg7, Spns1, Sppl2b, Spryd4,
Sptbn4, Srebf2, Stk16, Stk25, Stk35, Strip1, Stx16, Suox, Supt6, Suv39h1, Swsap1, Szt2, Tab1, Taf6l, Taok2, Tarbp1, Tbc1d10c, Tbc1d9b, Tbl3, Tcf25, Tcf3, Tecta, Tedc2, Telo2, Tigd5,
Timcc, Tkfc, Tmed5, Tmem129, Tmem134, Tmem177, Tmem198, Tmem201, Tmem222, Tmem256, Tmem94, Tnpo2, Tnrc18, Tom1l2, Trap1, Trappc12, Trim41, Triobp, Trip6, Trmt2a, Trmt44, Trrap, Tsc2, Tssk4, Ttc34,
Ttc8, Tubgcp5, Tyk2, Tysnd1, Ubap1l, Ube2b, Ulk3, Unc5cl, Unc93b1, Upf3a, Upk3b, Uqcc5, Urgcp, Urod, Usp19, Usp20, Usp22, Usp5, Vac14, Vangl2, Vmac, Vps11, Vps26b, Vps39, Vps4a,
Vps52, Vps9d1, Wdr24, Wdr5, Wdr55, Wdr59, Wdr90, Wdr91, Zbtb12, Zbtb22, Zbtb40, Zbtb47, Zc3h4, Zc3h7b, Zdhhc1, Zdhhc24, Zfp142, Zfp251, Zfp316, Zfp324, Zfp335, Zfp362, Zfp384, Zfp446, Zfp469,
Zfp628, Zfp629, Zfp641, Zfp687, Zfp740, Zfp764, Zfp764l1, Zfp78, Zfp784, Zfp821, Zfp839, Zfp956, Zfy1, Zfy2, Zfyve26, Zgpat, Zmym3, Zmynd15, Zmynd19, Zscan25, Zswim5, Zswim8, Zzef1
